Organism: Rattus norvegicus
Source: Gene Ontology annotations
Aspect: molecular function
Evidence codes: IPI physical interaction; ISO sequence orthology

Genes annotated directly (7):
- Agt (angiotensinogen): enables, ISO
- Arap1 (ArfGAP with RhoGAP domain, ankyrin repeat and PH domain 1): enables, IPI with Agtr1a PMID:14559250
- Arrb2 (arrestin, beta 2): enables, IPI with Agtr1a PMID:19522833
- Bdkrb2 (bradykinin receptor B2): enables, ISO
- Ednrb: enables, IPI with Agtr1a PMID:16014039; IPI with Agtr1b PMID:16014039
- Jak2 (Janus kinase 2): enables, IPI with Agtr1a PMID:9287353; IPI with Agtr1a PMID:9314843
- Tyk2 (tyrosine kinase 2): enables, IPI with Agtr1a PMID:9314843

GO term: type 1 angiotensin receptor binding
Binding to a type 1 angiotensin receptor.
Identifier: GO:0031702
Synonyms: AT1 receptor binding
Parent terms: is a angiotensin receptor binding
